# N-benzyl brucine

Organism: Homo sapiens
Source: Probes & Drugs

Targets (5):
- CHRM3 (cholinergic receptor muscarinic 3): allosteric modulator
- CHRM4 (cholinergic receptor muscarinic 4): allosteric modulator, neutral; biochemical pActivity 4.5
- CHRM1 (cholinergic receptor muscarinic 1): allosteric modulator; biochemical pActivity 4.4
- CHRM2 (cholinergic receptor muscarinic 2): allosteric modulator; biochemical pActivity 4.8
- CHRM5 (cholinergic receptor muscarinic 5): neutral, allosteric modulator
